Organism: Xenopus tropicalis
Source: Gene Ontology annotations
Aspect: biological process
Evidence codes: IBA biological aspect of ancestor

Genes annotated directly (1):
- itpa (inosine triphosphatase): involved in, IBA

Further genes annotated to more specific terms (4):
LOC101730829, LOC116407927, nudt15, samhd1

GO term: purine nucleoside triphosphate catabolic process
The chemical reactions and pathways resulting in the breakdown of purine nucleoside triphosphate, a compound consisting of a purine base linked to a ribose or deoxyribose sugar esterified with triphosphate on the sugar.
Identifier: GO:0009146
Synonyms: purine nucleoside triphosphate breakdown; purine nucleoside triphosphate catabolism; purine nucleoside triphosphate degradation
Parent terms: is a purine nucleoside triphosphate metabolic process; is a nucleoside phosphate catabolic process
Child terms with annotated genes: purine deoxyribonucleoside triphosphate catabolic process (4)
